# phosphatidylinositol 3-kinase-Akt signaling pathway

Organism: Rattus norvegicus
Source: Rat Genome Database Pathway Ontology annotations
Evidence codes: IDA direct assay; IEP expression pattern; IMP mutant phenotype; ISO sequence orthology

The phosphatidylinositol 3-kinase-Akt signaling pathway, involving PI3K class I enzymes, particularly class IA, controls various processes such as cell growth, proliferation and survival. Class IA enzymes couple to receptor tyrosine kinases or their adaptors; class IB couple to G-protein-coupled receptors mainly via Galphai. Members of the Akt family of protein kinases are activated downstream of class I PI3Ks and collectively (Akt1, 2, and 3) phosphorylate more than 70 cytoplasmic and nuclear substrates. Deregulation of the pathway has been linked to various forms of cancer.

Genes annotated directly (28):
- Pdpk1 (3-phosphoinositide dependent protein kinase-1): ISO from PID; ISO PMID:17641274
- Ckb (creatine kinase B): IMP PMID:17272396
- Pik3cg (phosphatidylinositol-4,5-bisphosphate 3-kinase, catalytic subunit gamma): IMP PMID:29323718; ISO PMID:21665152; ISO PMID:29666415
- Ppp2cb (protein phosphatase 2 catalytic subunit beta): ISO PMID:23454242
- Pten (phosphatase and tensin homolog): ISO PMID:17641274; ISO PMID:27188433
- Pik3cb (phosphatidylinositol-4,5-bisphosphate 3-kinase, catalytic subunit beta): ISO PMID:17641274
- Inppl1 (inositol polyphosphate phosphatase-like 1): ISO PMID:17371235
- Insr (insulin receptor): IEP PMID:25352008; IEP PMID:29896241
- Pik3r3 (phosphoinositide-3-kinase regulatory subunit 3): ISO PMID:17641274
- Akt1 (AKT serine/threonine kinase 1): IDA PMID:12089343; IMP PMID:17272396; ISO from PID; 4 more
- Vegfa (vascular endothelial growth factor A): IMP PMID:17272396
- Phlpp1 (PH domain and leucine rich repeat protein phosphatase 1): ISO PMID:24794538
- Inpp5d (inositol polyphosphate-5-phosphatase D): ISO PMID:17371235
- Esr1 (estrogen receptor 1): IMP PMID:17272396
- Pik3ca (phosphatidylinositol-4,5-bisphosphate 3-kinase, catalytic subunit alpha): ISO PMID:17641274; ISO PMID:27188433
- Ppp2ca (protein phosphatase 2 catalytic subunit alpha): ISO PMID:23454242
- Sp1 (Sp1 transcription factor): IMP PMID:17272396
- Ppp2r1b (protein phosphatase 2 scaffold subunit A beta): ISO PMID:23454242
- Pik3r2 (phosphoinositide-3-kinase regulatory subunit 2): ISO PMID:17641274
- Pgr (progesterone receptor): IMP PMID:17272396
- Ppp2r2a (protein phosphatase 2, regulatory subunit B, alpha): ISO PMID:23454242
- Ppp2r1a (protein phosphatase 2 scaffold subunit A alpha): ISO PMID:23454242
- Pik3cd (phosphatidylinositol-4,5-bisphosphate 3-kinase, catalytic subunit delta): ISO PMID:17641274; ISO PMID:26311905; ISO PMID:29893841
- Akt2 (AKT serine/threonine kinase 2): ISO from PID; ISO PMID:17641274
- Phlpp2 (PH domain and leucine rich repeat protein phosphatase 2): ISO PMID:24794538
- Hif1a (hypoxia inducible factor 1 subunit alpha): IMP PMID:17272396
- Akt3 (AKT serine/threonine kinase 3): ISO from PID; ISO PMID:17641274
- Pik3r1 (phosphoinositide-3-kinase regulatory subunit 1): ISO PMID:17641274

Genes annotated directly: ISO from PID (30):
Prkaca, Gsk3a, Map3k5, Foxo3, Ywhah, Cdkn1a, Casp9, Ywhag, Mlst8, Rictor, Gsk3b, Tbc1d4, Chuk, Ywhae, Src, Ywhaz, Sfn, Ywhab, Mtor, Cdkn1b, Mapkap1, Ywhaq, Slc2a4, Foxo1, Prkdc,
Kpna1, Foxo4, Bad, Raf1, Hsp90aa1

Identifier: PW:0000232
Parent terms: is a phosphatidylinositol 3-kinase class I signaling pathway; is a serine/threonine-specific kinase mediated signaling pathway
Child terms with annotated genes: altered phosphatidylinositol 3-kinase-Akt signaling pathway (5)
